beta-catenin destruction complex assembly
Canis lupus familiaris, Gene Ontology annotations

The aggregation, arrangement and bonding together of a set of components to form a beta-catenin destruction complex.

Identifier: GO:1904885
Synonyms: APC-Axin-1-beta-catenin complex assembly; APC-Axin-1-beta-catenin complex formation; Axin-APC-beta-catenin-GSK3B complex assembly; Axin-APC-beta-catenin-GSK3B complex formation; BDC assembly; BDC formation
Parent terms: is a protein-containing complex assembly
Aspect: biological process
Evidence codes: IEA electronic annotation

Genes annotated directly (1):
- AXIN1 (axin 1): involved in, IEA
